Organism: Homo sapiens
Source: DisGeNET, all sources
Class: Disease or Syndrome

Score 0.3 or more (2):
- COL4A3 (collagen type IV alpha 3 chain)
- COL4A4 (collagen type IV alpha 4 chain)

Score below 0.1, mostly text-mined (10):
COL4A5, NPHS2, IGAN1, COL4A1, COL4A2, CP, FN1, REN, TLR4, CFHR5

Disease: Thin basement membrane disease
UMLS: C0403440
